# cellular response to insulin stimulus

Organism: Macaca mulatta
Source: Gene Ontology annotations
Aspect: biological process
Evidence codes: IBA biological aspect of ancestor; IEA electronic annotation; ISS sequence or structural similarity

Any process that results in a change in state or activity of a cell (in terms of movement, secretion, enzyme production, gene expression, etc.) as a result of an insulin stimulus. Insulin is a polypeptide hormone produced by the islets of Langerhans of the pancreas in mammals, and by the homologous organs of other organisms.

Genes annotated directly (6):
- SLC2A4 (solute carrier family 2 member 4): involved in, IBA; IEA
- PRKCI (protein kinase C iota): involved in, IBA; IEA
- PPARG (peroxisome proliferator activated receptor gamma): involved in, ISS
- BGLAP (bone gamma-carboxyglutamate protein): involved in, ISS
- PCK1 (phosphoenolpyruvate carboxykinase 1): involved in, IBA; IEA
- ADIPOQ (adiponectin, C1Q and collagen domain containing): involved in, ISS

Genes annotated directly: involved in, IEA (35):
- INPP5K (inositol polyphosphate-5-phosphatase K)
- AKT1 (AKT serine/threonine kinase 1)
- TBC1D4 (TBC1 domain family member 4)
- SLC39A14 (solute carrier family 39 member 14)
- HDAC9 (histone deacetylase 9)
- RHOQ (ras homolog family member Q)
- GPLD1 (glycosylphosphatidylinositol specific phospholipase D1)
- RAB31 (RAB31, member RAS oncogene family)
- RB1 (RB transcriptional corepressor 1)
- USF1 (upstream transcription factor 1)
- CAPN10 (calpain 10)
- IRS1 (insulin receptor substrate 1)
- AKT2 (AKT serine/threonine kinase 2)
- POU4F2 (POU class 4 homeobox 2)
- SYAP1 (synapse associated protein 1)
- PDPK1 (3-phosphoinositide dependent protein kinase 1)
- ZFP36L1 (ZFP36 ring finger protein like 1)
- PIK3CA (phosphatidylinositol-4,5-bisphosphate 3-kinase catalytic subunit alpha)
- INHBB (inhibin subunit beta B)
- PIK3R1 (phosphoinositide-3-kinase regulatory subunit 1)
- PRKDC (protein kinase, DNA-activated, catalytic subunit)
- PARP1 (poly(ADP-ribose) polymerase 1)
- MTOR (mechanistic target of rapamycin kinase)
- MAPKAP1 (MAPK associated protein 1)
- OTOP1 (otopetrin 1)
- CPEB2 (cytoplasmic polyadenylation element binding protein 2)
- KAT2B (lysine acetyltransferase 2B)
- EPRS1 (glutamyl-prolyl-tRNA synthetase 1)
- IRS2 (insulin receptor substrate 2)
- ENPP1 (ectonucleotide pyrophosphatase/phosphodiesterase 1)
- PCSK9 (proprotein convertase subtilisin/kexin type 9)
- GOT1 (glutamic-oxaloacetic transaminase 1)
- INSR (insulin receptor)
- PIK3R2 (phosphoinositide-3-kinase regulatory subunit 2)
- TRIB3 (tribbles pseudokinase 3)

Genes annotated directly: involved in, IBA (12):
INSIG1, PRKCZ, A0A5F8AE49, LPIN3, PCK2, DENND4C, INSIG2, LPIN2, PKLR, LOC710798, LPIN1, A0A1D5R147

Further genes annotated to more specific terms (40):
MAPK1 MTCL2 CAV2 PDK2 F7B371 SLC27A1 INS SHC1 APPL1 BCAR3 SOS2 PIK3R3 ZDHHC7 INSRR DNAI1 SLC27A4 PDK4 FOXO4 IGF2 RAF1 NDEL1 AKT3 RARRES2 IGF1 GSK3B
IGF1R HRAS GRB10 APC IRS4 FOXO1 MAPK3 SOCS7 C2CD5 SOS1 FOXC2 STXBP4 GRB2 FER GRB14

Identifier: GO:0032869
Parent terms: is a response to insulin; is a cellular response to peptide hormone stimulus
Child terms with annotated genes: insulin receptor signaling pathway (48); glucose import in response to insulin stimulus (3)
